4-coumarate-CoA ligase activity
Arabidopsis thaliana, Gene Ontology annotations

Catalysis of the reaction: ATP + 4-coumarate + CoA = AMP + diphosphate + 4-coumaroyl-CoA.

Identifier: GO:0016207
Synonyms: 4-coumarate-CoA synthetase activity; 4-coumarate:CoA ligase activity
Parent terms: is a CoA-ligase activity
Aspect: molecular function
Evidence codes: EXP inferred from experiment; IBA biological aspect of ancestor; IDA direct assay; IEA electronic annotation; ISS sequence or structural similarity

Genes annotated directly (9):
- 4CL1 (4-coumarate:CoA ligase 1): enables, IDA PMID:10417722; IEA; IBA
- AT1G20480 (AMP-dependent synthetase and ligase family protein): enables, IEA; ISS
- AT1G20490 (AMP-dependent synthetase and ligase family protein): enables, IEA; ISS
- AT4G19010 (AMP-dependent synthetase and ligase family protein): enables, EXP PMID:24838974; IEA
- 4CL5 (4-coumarate:CoA ligase 5): enables, IDA PMID:14769935; IDA PMID:16099486; IEA; IBA
- 4CL8 (AMP-dependent synthetase and ligase family protein): enables, IEA; ISS
- 4CL2 (4-coumarate:CoA ligase 2): enables, IDA PMID:10417722; IEA; IBA
- 4CL3 (4-coumarate:CoA ligase 3): enables, IDA PMID:10417722; IEA; IBA
- ACOS5 (acyl-CoA synthetase 5): enables, ISS

Shown not to apply (1):
- ACOS5 : enables, IDA PMID:19218397
